Factor: ELK3 (ETS transcription factor ELK3) (part 3 of 4)
Species: Homo sapiens
Database: GTRD 20.06
Method: at least one ChIP-seq meta-cluster of the factor in the promoter, -1000 to +100 bp from the transcription start site

Bound genes, continued:
ENSG00000213368, RNU6-751P, TMOD3, H2AC13, ENSG00000257800, LRRCC1, TTC38, POLDIP2, ENSG00000279502, COMMD6, ZNF468, ESRP2, RAD1, JSRP1, COG1, MIR99AHG, C17orf107, ITGAM, NRROS, TASOR, IL18R1, ABRAXAS2, LOC105373418, AL512506.1, TDP2,
ENSG00000259712, AL049780.2, NPW, BRMS1L, THAP4, SSBP3, ENSG00000279114, ICMT, NPM2, SLC27A6, SEC14L3, KRT26, PM20D1, TTC9C, SNORD125, NXT1, GINM1, GHDC, TINAGL1, RIBC1, UBL7-DT, ENSG00000234695, VPS9D1, KRTAP10-9, COMTD1,
ANKRD31, MARK2P13, ENSG00000226314, STAT1, ZNF689, ALKBH3-AS1, CPSF6, ENSG00000279879, NEURL4, MIR4674, CALCA, ZNF503, YJU2, DSE, ENSG00000184220, ENSG00000282682, HSF1, RNU2-17P, HEATR5A, LEPROTL1, TBX15, SMARCA5, GOSR2, CRY2, AC090844.2,
LMTK3, DNAH6, ACTR6, ECHDC2, ENSG00000265342, TCF7, ZNF441, DENND4A, C10orf95-AS1, EFCAB14, RETREG2, LDHA, GLUD1, SEH1L, PURA, BCDIN3D-AS1, ZNF843, CCDC73, CCT7, GPATCH8, MIDEAS, ZNF829, ENSG00000249898, UBR7, CCDC174,
DSTYK, FOSL1, ENSG00000237926, ENSG00000216621, ENSG00000254496, MGST2, PHAX, PAF1, FAM241A, AC130650.1, HYMAI, PIK3R4, PNPLA6, SPHK1, LVRN, CDC25A, ENSG00000280040, ENSG00000262660, SNX24, CYP11B2, ZYG11A, ARMC12, MAP1S, HSPB7, CCT6A,
MND1, AP001267.2, TULP3, SUPT6H, MFGE8, EP400, RPL7P49, AC135048.3, FKBP1B, PMS2P3, PCNX3, ENSG00000283138, MIR5091, ZNF169, DDX55, GABPA, TGOLN2, STARD4, ALOX15, RNF225, WSCD1, KDM4B, NADK2, AFF4, ARK2N,
ABHD18, TPD52L2, ENSG00000237054, DLGAP4, ENSG00000273812, NDC1, AC009133.4, TMC7, KIF18A, TANK, MBIP, NT5C, PWWP3A, ACTR8, RAB14, P4HTM, TANGO6, TCL1A, MMADHC, RNA5SP155, LINC00487, PSTK, EMILIN2, LHX5, LAMC2,
PSMB5, SASS6, IL6, PLXNA2, ITSN2, POGLUT1, UPF1, ENSG00000279988, ENSG00000266184, LDLRAD4, FAM133B, PLD1, PCGF2, TRAPPC1, CMAHP, JUN, LOC100129434, PPP2R5A, TULP4, CTBP2, OTUD7B, MAP1B, ENSG00000266707, JADE1, PRCP,
LSM1, GTF2F1, GRID1-AS2, ZNF569, THAP5, CPTP, SDCBP2-AS1, PSMG4, AGFG2, PIP5K1C, SFT2D1, ZNF343, RMDN3, FANCD2OS, TENT4B, TTC23, ECE1, P2RX7, SNHG21, ZNF671, SLC25A25, FCHSD2, HOMER1, ZNF112, ENSG00000262633,
RPS15, OPTC, ANKS6, AHI1-DT, MRPL18, VILL, CCDC15, FRA10AC1, ENSG00000235108, AC128709.1, ENSG00000253125, RAMP1, ENSG00000196951, ENSG00000215878, ENSG00000279353, PRDM11, UBR3, DMAC2, DDX59, HK2, MAP3K13, RBPJL, ENSG00000272896, SYNE4, KRT7,
MYCNOS, CNPY4, CYP46A1, TMED7, AK7, DMAC2L, WNK1, DDX23, MCM9, LRRC37A5P, ENSG00000270532, AL158835.2, TMA16, MYG1, ZNF83, MPDU1-AS1, TRIM39, ALDH6A1, WDR93, AP3S1, PURG, LOC105371046, WDR26, AC020922.4, MAIP1,
C8orf88, DDOST, RASGRP2, POLE3, ZNF213, ZNF623, TIE1, LRCH4, PRELID2, LONP1, TRIM16, SPMIP1, BRPF3, ENSG00000223599, NKAPL, ANKLE2, GLB1L3, ENSG00000230614, CDK10, MAP3K4, SYNJ2, CCDC117, ASIC3, KALRN, VPS18,
SLC27A5, AC091059.1, DOK3, MFSD1, ENSG00000260173, ATP5IF1, CCDC69, DMPK, EIF2B1, PSMD14-DT, ZNF74, ARHGEF40, LOC124904048, SLC24A1, TOLLIP-DT, ATP6V1G2, ZNF195, NAP1L4, ZMYND12, TACC1, ZNF184, DNAJC14, MRPS14, NCBP2AS2, RNMT,
LOC613206, SLC38A6, ERLN, SLC16A1, ENSG00000259285, TOMM20, CAPG, GNA12, CHD8, RTL10, ATG12, ATG5, ZDHHC13, SLFN11, PIGL, AC073050.1, TRAPPC10, LIN7A, Z94721.1, VAMP4, PPIA, TFPT, ARL13A, DNAJC8, MYLIP,
RPSAP49, TBC1D20, SNHG11, IQANK1, SPHK2, RAB4A, FNBP1, MIR6715A, FLNB, LINC02202, HNRNPR, ANXA11, ZBED3, AC074044.1, ZNF396, CDK11B, CEP192, FAM219A, AKT1, ENSG00000256594, POGLUT2, RRP36, AC005845.1, DPH3, AC034102.6,
WARS1, DUSP14, B3GAT3, FERMT2, LRRC14, IMPACT, DCK, SPINT2, ENSG00000255585, SLC4A9, MATCAP1, THAP11, GID8, PREP, GPR85, WIZ, ENTPD3-AS1, ZYX, AL356488.2, BMS1P4-AGAP5, MIB1, MRPL47, CDH4-AS1, DAO, GYG2,
CAPZA2, CIB1, ERO1A, FKBP11, RBBP4, SCUBE1-AS1, ENSG00000197536, AL583852.1, RPH3AL, CFL1P1, COG4, PEX14, NOP2, PLEKHA4, TECPR1, ENSG00000283197, CCND3, FBXL9P, CABIN1, EPS8, TENT5A, UBR1, HSPA1A, ATP1B1, LSM5,
TMEM60, TNFRSF1A, PDE4C, MIR4767, ITM2C, INPP5B, EXO1, MOGS, ZNF23, LOC124906892, TCAF1, HMGB1, RER1, TMEM258, LINC02011, TFR2, ENOSF1, KIR2DS4, NOL12, RFC4, UBXN11, ENSG00000267188, AC084018.2, MPHOSPH10, GSTK1,
VHL, MIR8077, ENSG00000273217, RHOT2, ATP5MFP1, NME3, DYNC1H1, PLCD4, ENSG00000273154, AC141002.1, HOXB6, RB1, CFAP20, AL137230.1, KRTAP16-1, EXOSC4, VPS4B, INTS12, CREM, TPM1, ENSG00000258048, ENSG00000272438, TSC22D2, FDPS, ENSG00000279957,
TPPP3, ENSG00000213204, MYL12-AS1, WDFY3-AS2, PHF3, LMAN2L, RPAIN, YKT6, TBX18, ENSG00000255051, MNT, STXBP3, CSTF2T, NDUFAF4, MIR1260A, LINC00926, CPLANE2, GLT8D1, SLC1A7, NUDT22, CUL1, CTC1, TBPL1, C2orf76, RBMX2,
ZCCHC4, NAV2-AS4, PBRM1, RIN1, SELENOS, SH3GL1, SF3B1, ATAD2B, ADSL, NEMP2-DT, C6orf120, TNFSF9, ENSG00000196605, ZNF256, QARS1, ZWINT, CLN5, TSPAN1, RPL5P24, LYRM7, CEP120, RAB31, ENSG00000259242, EIF4A3, MIR31HG,
ENSG00000256861, OTUB1, DBP, COQ3, ENSG00000260984, SUCO, METTL2A, MIR130A, LAS1L, BCLAF3, ENO1-AS1, SHFL, RETSAT, MCTS2, HSPA1L, KLHDC2, DQX1, DSTNP3, GPKOW, SLC30A5, RMP24, ZNF44, TIMM17A, SVOP, MYH10,
MAP2K5, PPP1R37, KIF20B, AC106870.1, LINC02709, RNF213-AS1, AQP3, UBE3D, GIPC1, GPR108, EDEM3, PROCA1, TFG, FAM86C1P, THOC5, ZNF230, PHETA1, STARD3NL, DUSP5, EIF2S1, ZNF550, SNHG32, HOTAIRM1, SEC23IP, ELMO1,
TIGD1, ZFYVE16, DNAAF19, SWT1, PRMT2IP, BEND4, ARMH3, GTF2E2, LINC02639, C18orf32, ENTREP2, FGF14-AS2, PUDP, CPB2-AS1, AC005479.2, ST20, SHISAL2B, SLC7A8, AC130324.3, EIF4ENIF1, RASSF8-AS1, CA7, MIR4421, NOVA2, FEV,
GNL2, RPRM, ZNF710, BABAM1, MOXD1, TRMU, ENSG00000260018, AC073957.1, MINK1, RAX2, CDK4, MAP7-AS1, ALS2, FHOD1, NKX6-1, ZNF33A, RABGAP1, AC048341.2, UBXN2A, TBC1D19, SDC4, GPX4, GDPGP1, PRKCH, ENSG00000228144,
DDX27, FLOT1, APBB2, MIR4519, RNA5SP378, NTM, KTN1-AS1, CCRL2, AMIGO2, EP400P1, TMEM147, ST7L, NAALADL1, HAX1, RPL9P6, EXOSC8, TAF9B, FBLN7, PSCA, PTCD1, PRR4, ENSG00000235689, HPS4, PRR3, ZFAND4,
RO60, ZNF436-AS1, ENSG00000237000, ENSG00000250339, RAET1G, SLCO2B1, PLOD3, LINC02026, CIDEC, AGPS, ENSG00000273345, ZNF20, LOC107985101, AL138895.1, TMPOP2, ENSG00000273948, SNORD60, ALKAL2, RBM26, AC104506.1, LINC01285, SDHD, CDC40, PRECSIT, FAM89B,
PLPP3, LOC124903398, TPST1, ANKIB1, NIBAN2, AP3S1P1, XPO7, FAM32A, H1-4, KLF15, CPT1A, ZNF84-DT, SNORA5B, DHX36, ENSG00000251322, RGS9BP, BMPR1B, MTF2, RAB33B-AS1, CERS6, CPSF7, ZNF160, RN7SL732P, RNFT1, FKBP8,
ELK4, PMM1, GLUL, USP2-AS1, DEGS2, USHBP1, SLC3A2, ENSG00000105889, CDK12, HEATR5A-DT, POT1, AL592071.1, HOXA10, IRF3, ENSG00000258537, COMMD8, CEP41, DGKZ, RFNG, LINC02749, GP6, ANKRD27, ZNF606-AS1, ENSG00000280450, PPP1R9B,
UGT1A6, CEP97, ZNF510, WDR87, TAF1A, SPRING1, TMEM198B, ENSG00000270562, NOL9, ARVCF, ZBTB43, PSMG2, ARHGAP4, JTB, STXBP1, NQO2-AS1, ENSG00000214288, ENSG00000279901, DNAJC12, HEXA-AS1, LUC7L, AC010809.2, PSMA3-AS1, STIP1, LMBR1,
ENY2, DLG4, CRY1, MCM7, ENSG00000259595, AL450468.2, SEC22A, RAB7B, FASTKD5, LRRFIP1, HMGB2, SLC26A10P, TSTD1, ACTB, TFPI2, SHB, PRKD3, LAMTOR1, THEM4, MFSD11, DCTN4, STK4-DT, ENSG00000197912, RSL24D1, TBKBP1,
SNX8, UMOD, ALMS1, ENSG00000240790, CFAP299, TP53RK, SSTR4, METTL25, EFHC1, ASTE1, NMT1, CDKN2A, PARL, TAF11, ZFYVE21, PMS2, SCCPDH, HMBS, LOC101929408, AGAP3, ADGRL1, ENSG00000259053, ENSG00000257488, CD300LB, CORO7,
DEDD2, NPAS3, ACSL3, MSANTD4, SLC35A5, ENSG00000258674, ENSG00000151067, SCARNA22, EXTL3-AS1, TRIB1, CNPPD1, ARF3, AP003096.1, FBF1, MMACHC, AC008608.2, TRIM68, RFX2, ZBED6, AC120114.2, AL357033.3, C10orf88B, SPATA2, FABP3, RIOK1,
NACC1, STX16, PSMB2, DENND4B, LINC02166, ENSG00000174840, ROBO3, ENSG00000197943, PPHLN1, NANOGP3, EGR3, PNRC1-DT, INSC, TM4SF1-AS1, NUP160, GOLT1B, C5orf34, ZNF2, PSMD10, AIFM1P1, LOC105370532, ADAMTS9, RPL13, RNA5SP151, PAAF1,
ALDOC, AC018866.1, LOXL3, ENSG00000215838, LINC00910, KIF23, SLC67A2, AREL1, ZNF687-AS1, ENSG00000280440, AC025283.2, LHB, ENSG00000223473, APPL1, DNAJC27-AS1, KIAA0586, ENSG00000217801, UBAC1, AKIRIN1, FOXP1, ENSG00000258790, SF3A1, PABIR2, GRB10, SLC60A2-DT,
ELOVL1, ATP11C, SYCE2, EIF3G, TMEM167A, GPR107, ZBTB47, CS, FKBP7, PIP4P1, LOC124904585, TBCK, PJVK, ARL14EP, RN7SL155P, AL121928.1, FPGT, SDHAF2, XXYLT1-AS2, ZNF568, FAAP20, TRIM16L, ATXN10, ZNF529-AS1, SPAG6,
NLK, CIRBP, ZC2HC1C, FBP1, CHIT1, ZNF460, FBXW9, TOP1MT, RHBDF2, QRICH1, GFAP, USP20, TEAD1, AL157371.1, COP1, MIR154, GCGR, ENSG00000279766, KIAA1143P2, FPGS, ADGRG1, ZFHX3-AS1, AL138885.2, PRRT2, XKR6,
HES2, ENSG00000204685, ENSG00000171570, VPS29, EIF2B5, MTNAP1, CAPN1-AS1, ERICH6-AS1, AC023300.1, CRYZL2P-SEC16B, ENSG00000258704, ZBTB16, ZNF582, ENSG00000245552, PDPK1, BORCS5, ENSG00000280485, GOLM2, KCNAB2, RNU4-2, MGRN1, PITPNM1, ATXN7L3, MIR3678, AC098868.1,
DNAI1, LINC00682, LYPLA2, MED28, RNU6-1234P, NANP, PI4K2A, ALG6, SNORD25, AC025048.1, ETFA, TIGIT, ENSG00000258376, AC007991.3, KIFC1, PCDHGB3, KAT6B, ACAP2, ABCF2, CNDP2, ZFP30, Z95114.4, MAD2L1, RUMY2, PRKAR1B,
APOB, ABCG2, ORC3, FLOT2, NAV2, CALM2, TIGD6, HUS1, TASP1, MIR4457, GAREM1, SNX5, NABP2, ENSG00000272721, ENSG00000234026, RNF38, IL17REL, CNTRL, CTDSP1, GPSM3, CEACAM19, OR5P4P, MLST8, SEMA3F-AS1, MOB3B,
MIA2, USP27X-DT, MINCR, NOSTRIN, RMND1, LDAH, DFFA, PUM1, FZR1, SPOUT1, MIR3136, CAMKK1, ANKRD12, ENSG00000261242, THTPA, COPZ1, TAF4, NREP, PIERCE1, PRB2, IFT122, VPS37A, EDF1, LINC03146, AC243585.2,
ENSG00000279257, ENSG00000257878, S100A10, PTPA, PPFIBP2, UPP2, ZNF574, ENSG00000205622, ENSG00000261779, EMC8, BRAT1, MIR6738, PIDD1, LRRC1, SYNC, TTF1, FOXA3, MYL5, SEC14L1P1, PRDM10, LOC100422497, CCT8, ARHGAP25, STAG3L3, BATF2,
LMAN2, PDCD11, LOC105372430, ZNF225-AS1, COXFA4L2, TMCO5A, RND3, SEMA6B, ANO7, ENSG00000253603, ATG101, LTBP2, ST8SIA1, IKZF4, PEX3, PATL1, METTL23, PIP5K1A, MRPL37, BCAR1, RCC2P4, TSPAN14, AP5M1, ENSG00000269961, PRXL2A,
ANKMY1, GNAI2, EVI5L, ENSG00000227493, CEP83, PRORSD1P, AC011445.2, MIR616, TMEM161B, MRPL17, ENSG00000256167, ENSG00000227492, SMG7-AS1, CNOT7, ADNP2, IGHMBP2, RIT1, VPS51, FA2H, ACTA1, WDR55, C14orf93, IAH1, GRPEL2, ENSG00000227938,
DIDO1, AC079447.1, SMC1A, KCTD16, AL162258.2, AC009403.2, MIR4644, LYPLAL1, TMED9, ZNF200, TSPYL6, LNCOG, BIN3, SLC39A3, ENSG00000279446, B3GALT9, VPS26B, AC051619.7, ETNK2, RNA5SP101, EXOC2, AP001972.2, AL513314.1, ENSG00000268889, SNX32,
ERGIC2, NOTCH2, STIMATE, CYP51A1-AS1, ADAM17, CCDC134, DGUOK, MPHOSPH6, ENSG00000273084, NSMCE2, CKMT2-AS1, SDC2, CACNB3, ZSCAN2, VPS45, DNAJB9, SNRNP70, TMC6, DYNC1I2, SMIM9, HARS1, LGALS8, GPR162, TSR1, NDUFB4,
PRC1, CBLL1-AS1, CDS2, PPP1R13B, MEST, LYSMD3, ENSG00000231770, TRIM65, SNHG17, MIR1302-3, GIPC2, FAM131A, SNCG, GNAT1, CAMK2G, PMFBP1, PSMD9, TMEM9, RNF187, ANKRD46, RPL12, RN7SL36P, HEY1, MOSPD2, FBXO4,
SMAP2, BBS12, MIR4487, P2RY6, UFSP1, CLDN9, WDHD1, METTL3, PKN1, SKA2, PTPRK, EIF2S2, ENSG00000271576, LEO1, MOAP1, EPN1, ENSG00000262879, DTL, MAPKAPK5-AS1, USF1, NATD1, KIF1B, ENSG00000269749, FAM117B, GTF2H2C,
LILRA4, MRPS26, KCNC4, SYP-AS1, NEK7, RIGI, ENSG00000225506, ENSG00000272556, ZNF818P, PTPRG, ENSG00000227945, PQBP1, RPS15AP24, DCLRE1B, RPL23AP51, KCNJ5-AS1, CCDC61, SGMS1, ENSG00000254314, LOC105369885, ZNF189, PLCD1, FAT1, ARHGEF28, CD63,
PCYOX1, ENSG00000227068, BRF1, ENSG00000230637, FASTKD4, PCDHGB7, NOP53, DRG2, MIR6801, ENSG00000227486, RBM5, NR1H3, ENSG00000250508, EIF4G2, TH, RAX, SLC35G2, ADCY9, PES1, ENSG00000223896, MKI67, EPHB6, NDUFB5, LOC100420707, MSC-AS1,
P4HA3, SLC7A5, AL365295.1, LINC01551, VPS13A-AS1, RN7SKP175, SLC25A22, TMEM267, AC020659.2, ENSG00000247735, TRMT6, RNF138, CCR5AS, RNF182, GCNT7, LOC100421028, PHB2, SNHG31, ENSG00000163156, ENSG00000271414, CGNL1, RHPN1, JPX, ZNF787, PPP1R1AP1,
CNOT6L, TMEM161B-DT, KRT18P61, MIR4284, NUDC, AL117332.1, AC099524.1, LINC01116, ABCC10, ZKSCAN7, TNS3, ENSG00000267001, NLRP14, RPL24, SSR4, ARL5B, EPS15L1, SDHB, SEPTIN10, ST7-AS1, CWC22, RHOG, EIF4B, ENSG00000229666, AURKAIP1,
ACYP2, ZNF780A, ZFP62, RWDD4, WDR25, ZC3H15, TRNP1, PPP1CC, DZIP3, RNU6-596P, TNS1, DNAI7, PSME3, ZNF628, PHLDA2, UTP6, IL34, RPL35, AGBL5, NEUROD4, EIF4H, SS18, NIP7, LINC01569, ETFBKMT,
KIF6, ENSG00000188002, KDSR, TMEM117, IRAK1BP1, SMARCE1, HDGF, FGF14-IT1, AL133467.2, MIR4479, NDUFAF5, GNPTG, AC026471.1, LZTFL1, TMEM40, INKA2-AS1, ITGB1, LENG1, SLC35F6, ENSG00000234962, ACTG1, TST, TMBIM4, EIF5A2, ENSG00000254635,
TTC4, AC133552.5, FASN, CIDECP1, ENSG00000271361, CNST, MME, PIK3R2, PSMC4, TIMM23, EIF4G3, AC008735.2, RPL10, GASK1B, TTBK1, C4orf46, NDUFAF2, CREBZF, MAPT, GAL, RBM19, ENSG00000268858, AC138207.4, AC013394.1, CHERP,
DBT, AC137590.1, GXYLT1, FAM156A, ACSS1, MSH5, SPATA16, CSTF2, PGA3, ENSG00000277577, ARHGEF19, MED18, ACLY, TXNL4B, TLE6, SETD6, AC025442.1, LENG8-AS1, SDHC, TNPO1, NAF1, LOC124907725, FXN, ENSG00000223508, SMPD1,
CPSF2, VPS13C, RNU4-78P, GOT1-DT, PIGC, MLPH, ZXDC, TRDJ1, ENSG00000259404, KANSL2, BUB3, IFITM2, GABRB3, SLC35F2, TMEM161A, LINC03011, CRLS1, NDUFB6, TP53, SPAG16, DENND6A-DT, USF2, TUBA1A, ENSG00000115239, CFAP210,
SCAMP2, ROCK2, WASF3, KLF7, ENSG00000176043, BMP2K, KAT7, NUP50, DHODH, NCOA2, FDXR, LRP3, PALM2, GABARAP, SPTBN1, SPIDR, HMGN1P15, SNRNP200, TRIM47, ENSG00000283224, AC007663.3, ENSG00000280987, SNRNP25, AP002478.2, FAM86DP,
PLCG1-AS1, LINC01396, ENSG00000274922, ZC3H18, LGR4-AS1, XXYLT1, C1R, ZFP64, HERPUD2, ZNF345, DANCR, KLHL6, UNC13A, OGT, RRS1-DT, AMPD2, ENSG00000235501, NAA50, ENSG00000269473, RPL15, PGK1, ENSG00000226981, SLC35A3, ENSG00000151611, SLC44A3-AS1,
RGS2, UBAC2-AS1, RASIP1, CPEB3, NIFK-AS1, PGS1, RANBP2, JAK1, ENSG00000279430, RFT1, AL031432.3, NKIRAS2, ENSG00000178636, ENSG00000256349, AHCYL1, ENSG00000213153, ZNRD2, ENSG00000257921, NECAP1, TSG101, ERICH1, PCID2, SNORD59A, TMEM248, ZBTB26,
TRAP1, ENSG00000255663, TEP1, ENSG00000255547, FOLH1, HOOK2, SNX33, SZT2, POMT1, OLMALINC, AC242426.3, AGPS-DT, KCTD10, BAZ1A-AS1, RSPH1-DT, C10orf105, PCDH10-DT, ENSG00000228288, GRHPR, TMEM144, BLVRA, DAXX, UQCC2, TOMM34, LINC01888,
RPS6, MEF2C, SEC14L2, MANEAL, JRKL, VN1R46P, SNORA24, AL512604.3, ENSG00000280367, ARL4A, ARTN, JARID2, AC004156.1, POLG2, AL109614.1, TATDN3, NOL6, ERI2, CFAP57, ENSG00000225969, ENSG00000145075, DGLUCY, MAP7D1, ATP5F1D, BUD31,
HTR3A, DLST, DNTTIP1, PDZD2, ENSG00000253382, INF2, PPP6R1, INPP5F, AC008686.1, SNX3, DGKD, PPIAP46, WNT11, WDR4, ISCA2, ZMYM5, RBM26-AS1, MMAB, OSTF1, LRRC23, FMNL1, UBE2C, GALE, GINS2, ZNF598,
ENSG00000228274, CREG1, RNU2-59P, CDIPTOSP, FAM86FP, SMG1P5, ANKRD36, ELOVL3, MIR3913-1, GPX1, ENSG00000260051, KDELR3, STX4, KYAT3, C10orf88, KDM5B, GLRX5, LOC105376034, ENSG00000225850, AC144450.1, RNF41, ETNPPL, CUL7, MORF4L2, ENSG00000264300,
SMIM7, BRIP1, ENSG00000250613, UTP3, ABHD13, FRMD8, CT75, RGS5, TPI1P2, RPL32P3, AP000894.4, ARRB1, ERGIC1, B4GALT7, IDH3B, ATP10A, HGH1, SEMA4G, DYNC2I1, ENSG00000266946, Y_RNA, NUFIP2, C11orf24, UBE2F, APEH,
FGF18, PICALM, SEPTIN9, SIDT2, ZBTB40, HSD17B10, B4GALT2, ITGA5, ENSG00000227543, UMODL1, GCC1, SKIC8, PER3, NSRP1, DHRS3, AATF, PXN-AS1, ENSG00000278973, AC021087.4, RCC1, ZNF211, ZNF57, SLTM, TRPM8, SMAD5,
ERCC8, SMAP1, TECR, AC006483.2, RNA5-8SP5, MATCAP2, ZNF143-AS1, ENSG00000230155, EGR4, ENSG00000248949, STK10, SNORA38, DLGAP2, UBE2E3, SEC24A, ZNF816, RPS20P31, CC2D1A, ENSG00000283023, ENSG00000262001, TRMT112, LINC02321, WDR74, HOXA11, BTN3A1,
CSDE1, AGTR1, NOP10, ASF1B, TNFAIP8, SRPK2, AC087623.2, NAA20, LCOR, ZNF490, SATL1, DUSP10, TRAFD1, CTNS, RPS6KA3, RN7SL131P, FAM178B, TAF3, EVC, CAPS2, FASTKD1, HELB, DRC1, AP003785.1, NCAM1-AS2,
AC084024.1, DIPK2A, ENSG00000224988, AC091849.2, ENSG00000230400, ECSIT, IDI1, CFAP20DC, PITX2, ABHD4, CDR2, GALNT6, COX5B, NPHP3, ENSG00000266149, DOCK2, HPN, TRPT1, ATF1, ENSG00000282728, PCMT1, ARHGEF3, EIF3A, WDR12, PACRGL,
ENSG00000272277, EID2B, LMAN1L, U2AF2, PIGB, ENSG00000277602, ENSG00000248613, RASSF4, MTSS2, RPL36A, EXOC6B, EPRS1, CIAPIN1, GIN1, ENSG00000256164, ATAT1, LDAF1, AKR1B1, CDK5, CIMIP6, SH3TC2, DDX52, RFX5, AHI1, MYO7A,
AUP1, EXOSC2, NLGN1, BLOC1S4, FTSJ1, MYOD1, SSR2, DPP3, NUP133, PPP2R1A, MIR4522, WASL-DT, NSUN3, ENSG00000261717, PRPF31, CDCA7, GGT7, KCTD12, EDN1, OIP5, ENSG00000226853, RSF1, TRAF3IP2-AS1, NAXE, BNC2,
CGB7, SEMA6D, SLC35B1, PLEKHB1, ENSG00000276087, UPF3A, TLCD5, URB1, LOC124902280, DUBR, IFT52, SLC25A42, DHCR7-DT, HTT, RPA1, RTL8C, LARP4B, UBE2M, HACD3, ITIH1, CCDC18, MEA1, GNL3, MICALL1, SLC60A2P1,
NMB, DNAAF8, ESF1, COMMD9, VSIG10, HMOX2, STAG2, GAD1, MEIS2, CLPB, ENSG00000166104, KNOP1, ABT1, FSTL4, NOXO1, GDE1, GNG3, SREK1IP1, NUDT8, ENSG00000242531, ENSG00000236355, CEP44, DDX5, IRF2, AP001437.1,
OGA, SERPINB8, ENSG00000255835, GRM4, ABCG1, LETM2, ENSG00000272562, GIMAP6, CEP68, LOC100288637, KIF2C, DNAH7, MARS1, CERK, POLR3GL, TFEB, PIGBOS1, MLXIP, RNU6-1069P, CLNS1A, RNF26, TGS1, TAF6, TRIM56, ZNF394,
TCF4, KCTD2, TCTN1, RNU6-163P, MSI1, LRRC28, DLK2, RNU4-24P, AOX1, SMARCC1, AAK1, ENSG00000248275, SH3TC1, COPS5, SLC25A5-AS1, ZFAND2A-DT, RPL36A-HNRNPH2, TENT5C-DT, MKKS, HPS1, MRPS22, CASTOR3P, FRRS1L, MEGF8, CEP295NL,
SEMA4B, MIR6895, YIPF3, QKI, AC073610.2, EIF6, MIR762HG, PSPH, RAD50, B3GALT6, RBAK-RBAKDN, ENKUR, LYSET, EOLA2, PLAA, AC087222.1, ETV4, CHMP2A, EIF1AD, NAA60, NKAPD1, COMMD2, HAUS5-DT, KBTBD6, MIR3154,
ANXA2, GET4, CTU1, TPCN1, MXI1, DNAI4, L3MBTL2, SRSF10, DERL3, UGDH-AS1, MIR3178, BICRAL, ARMC5, ZC3H12C, RAB11B, RANGAP1, WT1-AS, PIM1, COG5, CDK9, LOC124904795, YIPF4, INTS3, CFLAR, CLDN24,
MROCKI, ZNF226, UTP4, KANK2, CSGALNACT2, NVL, CCT3, ENSG00000273009, CCL24, ZDHHC4, USP11, SMIM10L1, AC073263.1, TLR5, RNF135, ARL9, PRMT6, ZNF335, SLFN12, AP003555.1, RPS6KC1, LINC01586, LRP2BP, EXOSC3, CTNNA1,
SLC25A46, AC007405.3, ENSG00000159239, HAUS6P1, ENSG00000234703, ENSG00000272162, TMEM183A, AP001005.3, HSPD1P10, PCSK5, CDKN1A, CBFB, PPIB, FBXO34, DCLRE1C, RNU12, NCAPD2, FAM218A, ZNF865, GATAD2A, ZGRF1, SCARF1, GTSE1-DT, SLC35G1, ZSWIM7,
ENSG00000272524, APOO, EFHB, RNF7, NDUFA5, IRAG1, GFI1, MBD1, DNAJC11, SNRPA, PMS2CL, ATP8B4, EMC1-AS1, HAPLN2, SERINC1, IFT43, RN7SL107P, KIF9, GRAMD1A, AL358933.1, NR5A2, RFC3, CARF, LINC01504, AC125603.3,
EDEM2, RPF2, ENSG00000278969, KIF26A, AC000403.1, AASS, MT2A, ZBTB49, HAUS4, CDC37, CBX3, VARS2, LOC124903026, ANKRD49, SRSF9, OSCP1, CHMP1A, GPR158, NARS1, YIPF1, AC012615.5, ZNF586, MTCL1, LRRC32, ENSG00000130703,
N4BP2L2, ENSG00000259579, BCL7A, SLC45A4, CRYBA2, ZNF862, CNP, CDH17, CSF2RB, SRC, DDB2, S100A5, RPL7P7, ENSG00000263917, SLC39A10, ENSG00000283176, MIR924HG, ENSG00000234044, FHIP1A, FLJ13224, ENSG00000180071, ENSG00000236514, HMGN3-AS1, BNIP3L, RACGAP1,
FAM120B, AC093520.1, ASPSCR1, CLPTM1L, UEVLD, GEMIN7, LNPEP, SCLT1, GPR137, ENSG00000239809, ALG5, AC022916.1, DAPK3, STAU1, ABCF3, ADGRG5, NFRKB, DPP9, ENSG00000224142, ENSG00000230056, CHD1L, BCL2L2, RMI2, THAP2, LOC105274304,
SEC61G-DT, ENSG00000280530, PRMT2, GFOD2, ZNF813, NECTIN1, ZC3H8, ZNF484, EME1, AC007029.1, AGFG1, ENSG00000271918, RBBP5, ZNF319, CCDC88C, ZNF175, ENSG00000267778, PCGF3-AS1, ENSG00000260519, FYTTD1, CTBP1-DT, ATXN7L1, NUP54, AC103858.1, EXT1,
ZNF446, LOC124906712, ALKBH2, SWAP70, C17orf100, FUS, ENSG00000244300, LOC107984948, AC104532.2, PAFAH2, PIK3R6, CA11, ENSG00000279865, PLB1, NKD1, C1QA, LNCPRESS1, TRIM11, TNFRSF10D, ENSG00000241993, C7orf57, SYNJ1, AC027307.1, SNAP29, TDG,
S100A2, AC022364.1, ABLIM3, SNORD104, TIMM8A, MIR6867, MIR4632, ENSG00000270136, C5orf63, FIZ1, DCTD, STK35, AC090510.3, SRP19, ENSG00000255136, FRG1, IBA57-DT, POLI, FN3KRP, PARD3B, AL049597.2, SNORD27, MINDY2, NRN1, PARP14,
LPL, PLEKHJ1, DYNLT1, SP1, MTOR, TRIM9, LIN9, SARS1, CEMIP, GAU1, ENSG00000260443, ZZEF1, XKR9, FARSA, FOXB1, SMIM15, ADPRH, ZNF620, ABHD2, GNB4, ZNF252P, PIBF1, KHDRBS1, RPL34, HSP90B1,
SHANK1, ZNF132, GNA15-DT, SLC35E4, TRAPPC4, ELP6, RN7SKP160, ARB2A, IGSF22, ZNF557, CHILL1, ITGB5, TAOK1, AC090457.1, CAV2-DT, MLEC, NRM, PEX16, RND1, ASAP1, TSEN2, ATXN2L, DPH5-DT, DCTN5, FRMD6-AS1,
STK4, LYSMD1, BTBD8, ENSG00000231160, MIR3193, PCSK6, ENSG00000249776, RIMOC1, MICOS10, PDCD2, PSMA6, MCM5, NOTCH1, ETV6, PKD2L1, GPRC5A, ZNF530, GOLGA1, HECW2, DYNLRB1, KHSRP, ENSG00000278962, MACROD1, NAA30, PTMS,
MYLK, RAD21-AS1, DESI2, ZNF581, HDLBP, LOC101926956, CCDC39-AS1, RPL27, GFOD3P, MARK2P18, MDH2, EIF3L, AC099684.3, RBM6, ILK, MIR3912, NFKBIE, RN7SL784P, TLE2, DTYMK, RPL37A-DT, GCLC, LYPD2, PCNP, CCNT1,
AFG2B, TCOF1, CEP152, TBC1D12, RPL22, ENSG00000248895, CDKL3, ENSG00000203546, DBN1, UCP2, FABP4, SOS1, CD8A, STT3A-AS1, APBB1, SELENOI, NKAP, RPPH1, YME1L1, NIPA2, CAST, ENSG00000167807, FAAP100, TMX4, AL033528.2,
ENSG00000260455, KCNK16, HEY2-AS1, FAM111B, ICAM3, TTC39B, CDH11, ZNRF4, HNRNPU, CC2D2B, NID2, PYM1, ENSG00000280187, C19orf53, KLHL9, ST3GAL2, ANPEP, IRAG1-AS1, SNRNP27, IRX5, NAE1, VMP1, KCNC4-DT, LOC105369306, NFXL1,
TMSB15B, LINC01465, ENSG00000233825, ENSG00000223117, ZNF594-DT, STARD7, MCFD2, STIM2, NCOA3, TMEM68, GCOM1, STAM-DT, PDE2A, PRKD2, HCFC1, ENSG00000256966, AIFM2, ENSG00000273297, INSIG2, NME2, CCZ1P1, TMEM51-AS1, MAPK12, DTNBP1, AC135178.4,
LOC101927259, UCK1, RCN1, ATP9B, EIPR1, DNAJB12, PUM3, LOC105369728, HOXA1, ZNF229, FAF1, MYO5A, AKAP10, AL357936.1, KCNH5, AL592166.1, HOXA7, PIGX, FAM76B, RNPEP, H2AZ2-DT, KBTBD2, ATP6V0CP3, MIR4653, ENSG00000270098,
RASAL1, MAP3K7, ADARB1, C11orf91, SSU72-AS1, MIR6715B, IFT38, MORN4, SNHG10, RDH5, NECAP2, ACY3, SVBP, TTLL12, CDCA3, PACC1, ENSG00000267858, IRF9, CSF3, POR, RNF216P1, ENSG00000279161, CASC11, EXD1, LOC100420347,
PPDPF, CELF2-AS1, ZNF571-AS1, ENSG00000253670, AC090912.1, RALB, TIMP1, C11orf68, CYSTM1, NXPH3, NUBP1, SMARCAL1, GRK4, THAP1, CSNK2A1, VWA7, APH1A, ING5, USP46, ENSG00000260420, KLF13, MIS12, ENSG00000268870, UBE2D2, CCNH,
CCDC125, ENSG00000141858, SECISBP2L, AC064853.1, TAFAZZIN, NCBP2, MIR124-1HG, SNORA41B, CNN2, THBS1, ARHGEF18, MKLN1-AS, ERP44, CACNA1G-AS1, RNU7-138P, DTD2, ZNF850, AKAP1, NBPF11, LRRC75A, ENSG00000257953, CTCF, PPIL3, YAF2, NUMA1,
RDH11, ENSG00000217041, EIF2S3, SNTB2, BCR, ENSG00000279678, PCM1, RELCH, PDZD11, ACAP1, ZFP36L1, AC103952.1, PLA2G4E-AS1, GRB2, IFNAR1, OR11G1P, SNRPF-DT, ODC1, PLSCR4, CFAP263, TMEM170A, SEPTIN7P2, ENSG00000273571, SRRM2, ZNF567,
MMS22L, SLC37A4, SPG21, CLCN3, EDEM1, ENSG00000240050, SPNS2, ENSG00000279549, TRAM1, RBMX, RALA, DUSP6, E2F8, RHCE, NARF-AS2, ANKHD1-DT, GSTP1, CNTROB, LOC105372424, SRSF7, ENSG00000223635, NDUFS3, AC044849.1, PSMB6, MAN2A2,
TNNT1, SPOCK1, CSNK1G1, PAPSS1, CKAP5, MAP1A, SIPA1L3, RPL8P5, AC244090.3, MTMR10, LOC105370921, GHRLOS, LIPT1, ZNF304, C2orf15, LAMTOR5, MFNG, H4C11, MDM4, AL031186.1, EHBP1L1, ZNFX1, AL645608.8, LINC02347, ENSG00000233648,
HOMEZ, KRCC1, IGFBP6, LCMT1, XBP1, SEC16A, HEATR1, SNORA77B, EFNA2, ENSG00000213904, NFU1, RHNO1, ZNF100, TRAF7, SYNE1, MAP2K6, TPM4, KAT6A, SRPRA, FZD4-DT, SFPQ, ABCB10, PLK1, PYCR3, MIR3180-5,
MDGA1, HDAC7, ENSG00000225880, OVCA2, ATP5PD, GTF2H1, RNU7-27P, ACSL6, PHRF1, CHID1, ENSG00000212978, LRRK2, BCL11B, PHYHD1, ZNF416, ST6GAL1, LOC105375341, AL132857.1, CAND1, CEP170, LOC124907880, FAM149A, DARS2, TCTN2, RASAL2,
RPS11, H3C11, PRAME-AS, SRRD, ELMOD3, ENSG00000243024, P2RX6, RNF123, CABCOCO1, MXD1, RIDAP2, ENSG00000234556, DBI, SAR1B, FAR1, MARS2, FOXD1, POU2F2, TWNK, ENSG00000269514, PSME3IP1, ZNF311, SYDE2, MIR3165, PACSIN3,
FOXJ3, SAT1-DT, PCTP, UBXN6, TSSK6, ELK1, WDR77, NORAD, AIP, ASB7, FADS3, DCXR-DT, AF129075.2, TSNAXIP1, PRPSAP2, SMDT1, TMEM220, AC006299.1, SPAG5, GSDMB, SUMO2P15, ENSG00000145391, UBE3A, AL121761.1, ENSG00000229947,
MARF1, SDHAF3, CSGALNACT2-DT, SLC39A1, SRCAP-AS1, BLACE, NR2F2-AS1, FBXL6, GUCY2D, KLF10, PITX1, MYO15B, KLF3, KATNBL1, ENSG00000249786, IER5L, CCND2, HEXIM2-AS2, MAGOH, TTI1, ZDHHC16, ENSG00000233547, GMPS, SLC25A17, MAPK8IP3,
SUN3, ENSG00000230337, CLK3, EXOSC10, SGO1, MRPS33, TMEM208, GTSE1, RPLP2, WDR48, BCAN-AS2, UBE2V1P4, ENSG00000141979, ENSG00000237436, PRMT5-DT, BORA, ENSG00000233975, HIGD2A, ETFB, WDR41, AC061975.4, RAD54L, ENSG00000273299, LOC105372988, ACTR3,
FTO, ABCG4, CRIPT, DPH7, AL008635.1, SNHG5, GFUS, ENSG00000267881, BLOC1S2, CHKA, FAM151B, GORASP2, ENSG00000267422, SNORD116-9, GARIN5A, RRS1, ELP4, ATP5PO, MIB2, TAF12, FAM181B, TMEM175, IP6K3, SIRT1, RPS3AP32,
ZSWIM8, SLC5A4, GUCY1A2, NCK1-DT, NUS1, NPPA, IMPDH1, SDF2L1, ANXA4, PLA2G6, SGK1, LSG1, CASP9, UBE2D1, RNF44, ARHGEF37, ZFYVE19, NTHL1, ZNF629, TM2D2, MMRN2, KCNJ11, ENSG00000261487, PCYOX1L, FRRS1,
RHOA, TEPSIN, METTL25B, C9orf85, AC006213.2, ZFAND3, SNORD43, FRMD3-AS1, TMEM181, CZIB-DT, TRAPPC2B, KITLG, ENSG00000226243, LENG9, LRRC51, TEX22, UTP14A, CCDC88B, ATRAID, MYADM, GPBP1L1, FBXO34-AS1, PSENEN, SLC35B4, DCTN6,
SERPINI1, CALM1, CCDC13, HPS6, ENSG00000255730, CDC42EP5, CCDC43, FIG4, ST6GALNAC6, ENSG00000245694, ENSG00000229228, ZNF646, SLC36A1, MTMR12, NLRC5, RPL13P5, NEK10, SLC50A1, MED21, DCAF13, ENSG00000261459, DIAPH1-AS1, BPGM, AGPAT3, UBE2T,
ADGRB1, ENSG00000227775, S100B, SLC35B3, ZNF845, DDX47, SIRT2, ARIH1, WDR11, BRCA1, TTC22, MYO15A, AC123786.1, AMHR2, UQCC4, RPS13, RAPGEF3, ENSG00000111780, RN7SL456P, ENSG00000279443, CWC25, ADAMTS8, C17orf75, SOWAHC, ENSG00000233483,
SNORD26, COPS3, FBXO28, CLU, SDCBP2, ENSG00000227711, PEF1, GTF3C3, LOC124904695, PIGO-AS1, VAPB, ZDHHC14, HAUS8, RN7SKP114, ENSG00000255966, LMNB1, RPL30, ZNF214, CPSF4, ENSG00000279259, CSAD, TMEM98, AZIN1, NRSN2-AS1, CHN2,
HDAC11-AS1, CLDN6, XPO6, MAGED2, PLEKHH1, PPP1R15B, PTOV1, NSL1, ENSG00000258982, ENSG00000279572, LRRC49, TLN1, MIATNB, RFESD, CUEDC1, ABCA15P, AL031705.1, NRDE2, GS1-24F4.2, DDX18, PEX39, CDC20B, PRMT9, RFK, RPA2,
MSMO1, ENSG00000180385, ENSG00000225155, COPG1, C2, CAMK4, RPS27A, NAT9, POLR2D, NFE2L2, AC027644.3, FKBP3, AL078605.1, HMGN1P31, GPC2, HNRNPA1, COQ9, RPL28, ENSG00000236153, USE1, PDE8A, NKTR, HEXA, ENSG00000232218, TCEANC,
RPL11, HYKK, PLCD3, LOC124904963, ANAPC4, RBM45, HMGCL, SMCR8, TNNT3, DNAJB6, ENSG00000279689, PAFAH1B2, MRPL20-AS1, MRM1, RBM23, CFAP298, DNTTIP2, LOC101929305, ENSG00000250329, UGCG, UFC1, ENSG00000182109, SLC26A2, GSDME, AL109811.4
